Organism: Homo sapiens
Source: Enrichr library Rummagene transcription factors
Set type: gene sets mined from supplementary tables of open-access papers
Resource: https://rummagene.com/

Genes (30):
APOM ATXN3 BRD7 CHD8 EARS2 ENO1 ERCC2 FDXR FLII GPATCH8 HARS2 HSD17B10 LARS2 MDGA1 METTL14 MRPS24 MRPS6 PGS1 PTAFR QRSL1 RARS2 RFC2 RPRD2 SARS2 TARS2
THAP11 TP53 TWNK VARS2 ZNF318

Gene list: PMC9397613-can-21-1692 Supplementary Table S8 - 12 supps8-12.xlsx-S10 sgRNA-TP53 Mutation status-Supplementary Table 10 sgRNAs Correlating With TP53 sgRNAs Mutatin Status TP53
Study: PMC9397613
